Set: positive regulation of DNA-templated transcription, elongation
Species: Homo sapiens
Database: Harmonizome dataset GO Biological Process Annotations 2023
Description: Any process that activates or increases the frequency, rate or extent of transcription elongation, the extension of an RNA molecule after transcription initiation and promoter clearance by the addition of ribonucleotides catalyzed by a DNA-dependent RNA polymerase. (Gene Ontology, GO_0032786)
Link: http://amigo.geneontology.org/amigo/term/GO_0032786
Set type: biological process
Association: gene-biological process associations from curated gene annotations
Measurement: association by literature curation

Genes (57):
MED19, MED8, KAT7, PWWP2A, PWWP2B, MED29, CCNT2, CCNT1, SUPT16H, CDC73, NCBP1, EAPP, MED22, CDK12, BTBD18, MED27, MED9, MED21, MED11, BRD4, MED30, LEO1, ALYREF, SUPT4H1, MED7,
TCERG1, PARP1, THOC1, DDX39B, ERCC6, SUPT6H, MED18, MED31, MED6, MED26, CDK9, MED10, MED17, ZMYND8, THOC5, CDK13, ELL, MED1, HMGN1, ELL3, MED28, MED14, ELL2, MED15, MED4,
SCAF8, MED16, SUPT5H, NCBP2, CCNK, MED20, MED23
